Gene signatures from one study
Organism: Mus musculus
Source: MSigDB 2026.2.Mm, chemical and genetic perturbations

44 genes: Pkp2, Il1rl1, Cul2, Dtd1, Slc4a1, Gna15, Cmpk2, Sowaha, Ppox, Bcat2, Taf1d, Map3k7, Lpin1, Crem, Desi1, H3f3b, Spryd7, Tcea1, Scnm1, C1qtnf12, Nptx1, Gnat2, Ptprcap, Ifi205, Tlcd4, Cep89, Hcfc1, S100a11, Acss1, Rabggtb, Slc19a1, Tfdp1, Aldh1a7, Lpin2, Polrmt, Arl4c, Gfi1b, Aplp2, Mapk8, Rcc1, Fkbp5, Tut7, Lxn, Eloc
These are: Genes down-regulated in LSK cells (bone marrow) as a function of a QTL for the size of hematopoietic stem cell (HSC) population: comparison of congenic B.D. chr3 (BD, large HSC size) vs parental B6 strain (tiny HSC size). Source: Table 3S.
Set name: LIANG_HEMATOPOIESIS_STEM_CELL_NUMBER_LARGE_VS_TINY_DN

43 genes: Tmem141, F2rl3, Dio2, Pttg1, Gba1, Bub1, Smim7, Gcat, Arf3, Slfn2, Manf, Pgam1, Rps4l, Gng12, Tuba1a, Fcer1a, Msr1, Elovl2, Gtf3a, St6galnac4, Saraf, Lrrn1, H2-DMb1, Icam2, Fads1, Jkamp, Arhgap9, Il1r1, Bex6, Tlr6, Tmem183a, Hspa4, Nlrx1, Cdkn3, Prtn3, Itgb1bp1, Serpine2, Rasgrp2, S100a6, Lyz2, Gnb4, Fkbp1a, Ltv1
These are: Genes up-regulated in LSK cells (bone marrow) as a function of a QTL for the size of hematopoietic stem cell (HSC) population: comparison of congenic B.D. chr3 (BD, large HSC size) vs parental B6 strain (tiny HSC size). Source: Table 3S.
Set name: LIANG_HEMATOPOIESIS_STEM_CELL_NUMBER_LARGE_VS_TINY_UP

16 genes: Pttg1, S100a11, Fads1, Gtf3a, Smim7, Fcer1a, Cep89, S100a6, Aplp2, Mapk8, Nptx1, Lxn, Tlcd4, Gfi1b, Tuba1a, Rasgrp2
These are: Genes changed in LSK cells (bone marrow) as a function of a QTL for the size of hematopoietic stem cell (HSC) population: comparison of reciprocal congenic strains D.B. Chr3 (DB), B.D. Chr3 (BD) and the parental strains B6 and D2. Source: Table 1.
Set name: LIANG_HEMATOPOIESIS_STEM_CELL_NUMBER_QTL

34 genes: Rasgrp2, S100a3, Wdr45b, Sap18, Rag2, Cyth1, Pdcd7, Mcm3, Wdtc1, Socs2, Gadd45b, Cep89, Atp2a3, Pttg1, Nrsn1, Apc, Acsm3, Cotl1, Tram1, S100a6, Cd1d1, Dok2, Dnaja1, Serpini1, Polg2, Cd1d2, Nptx1, Hs1bp3, Tuba1a, Slc9b2, Arln, Wdr48, Rragd, Mapk8
These are: Genes down-regulated in LSK cells (bone marrow) as a function of a QTL for the size of hematopoietic stem cell (HSC) population: comparison of congenic D.B. Chr 3 (DB, small HSC population) vs parental D2 strain (huge HSC population). Source: Table 4S.
Set name: LIANG_HEMATOPOIESIS_STEM_CELL_NUMBER_SMALL_VS_HUGE_DN

43 genes: 1700017B05Rik, Acadm, Agrn, Aplp2, Ccr5, Chil3, Clcn3, Comt, Dynlt2a1, Eif3b, Eif4e, Fads1, Fcer1a, Fhl2, Garin5b, Gas2, Gclm, Gfi1b, Glb1l, Gpr137b-ps, Gsta4, Gtf3a, Irf6, Itfg1, Lxn, Lyrm2, Mat2b, Npm1, Pawr, Pls3, Plscr2, Qdpr, Rxylt1, S100a11, Scamp1, Slc35d1, Smim7, Stx7, Tfcp2l1, Tlcd4, Tpm4, Ube2d3, Zfp68
These are: Genes up-regulated in LSK cells (bone marrow) as a function of a QTL for the size of hematopoietic stem cell (HSC) population: comparison of congenic D.B. Chr 3 (DB, small HSC population) vs parental D2 strain (huge HSC population). Source: Table 4S.
Set name: LIANG_HEMATOPOIESIS_STEM_CELL_NUMBER_SMALL_VS_HUGE_UP

Publication: Liang Y et al., PMID 17220891
Abstract: We mapped quantitative trait loci that accounted for the variation in hematopoietic stem cell (HSC) numbers between young adult C57BL/6 (B6) and DBA/2 (D2) mice. In reciprocal chromosome 3 congenic mice, introgressed D2 alleles increased HSC numbers owing to enhanced proliferation and self-renewal and reduced apoptosis, whereas B6 alleles had the opposite effects. Using oligonucleotide arrays, real-time PCR and protein blots, we identified latexin (Lxn), a gene whose differential transcription and expression was associated with the allelic differences. Expression was inversely correlated with the number of HSCs; therefore, ectopic expression of Lxn using a retroviral vector decreased stem cell population size. We identified clusters of SNPs upstream of the Lxn transcriptional start site, at least two of which are associated with potential binding sites for transcription factors regulating stem cells. Thus, promoter polymorphisms between the B6 and D2 alleles may affect Lxn gene expression and consequently influence the population size of hematopoietic stem cells.
